# protein secretion variant WBPhenotype:0000724

Organism: Caenorhabditis elegans
Source: WormEnrichr library RNAi Phenotypes WormBase 2018
Set type: genes associated with a phenotype

Genes (14):
apg-1, apm-1, apt-9, dab-1, fos-1, mter-4, rab-5, rab-8, rpt-2, tomm-20, tomm-22, tomm-40, unc-101, unc-41
